# GOBP_PEPTIDE_METABOLIC_PROCESS

Organism: Homo sapiens
Source: MSigDB 2026.2.Hs, GO biological process

peptide metabolic process

Members (55):
ABCB9, ACE, ADAMTS13, ANPEP, BDH2, CMA1, CNDP2, CPA4, CPD, CPE, CPM, CPN1, CPQ, CPZ, CTSH, DMD, DNPEP, ECE1, ELANE, ENPEP, ERAP1, ERAP2, FURIN, GCLC, GCLM,
GGT1, GGT2P, GGT3P, GSS, HAGH, IDE, KLK5, KLK7, LANCL1, LANCL2, LANCL3, LNPEP, LTA4H, LVRN, MGST2, MME, NAALADL1, NFE2L2, NPEPPS, NPEPPSP1, PAM, PCSK1, PCSK5, PGLYRP2, SLC1A1,
SLC1A2, SPINK5, TAPBP, TPP1, TRHDE

Exact source: GO:0006518
